Organism: Homo sapiens
Source: ChEA3 tissue library, osteoblast
Content: genes co-expressed with the factor in samples of this tissue

Co-expressed genes (300):
ZNF268, EFCAB6, AGO3, CTD-2554C21.2, ZNF571, ZNF471, TBC1D32, ZNF426, CYP46A1, ZNF562, SMAD2, RP11-646I6.3, B4GALNT2, ZFP82, ERVW-1, ZNF780A, ZNF844, ADH4, FCRL5, CLN5, GTF2IP7, RP11-749H20.3, CFAP69, ZNF546, FBXO15,
SERPINA10, LECT2, ZNF765, ZNF527, ZBP1, ZNF264, DELEC1, CAPS2, FMO5, ZNF429, RP11-455G16.1, ZDHHC15, ZNF37A, TRAPPC3L, ARHGAP15, SFT2D2, SULT1C5P, BAZ2B, TAC4, DIPK2B, EPC1, ADAM32, FYB2, TMC2, ASB4,
IGFL4, CHP2, ZNF717, ANKRD20A19P, LRIG2, RP11-484L7.1, RABGAP1L, ALG11, RP11-9J18.1, ABO, EFCAB3, EFCAB12, PATE4, ZNF233, FAM47E, DDHD1, ZNF430, ANKRD36BP2, DNM1P51, EYS, FGF13, AC008072.1, SLC22A25, ZNF611, ASPA,
SLC60A2, RP11-124L9.2, INSL6, TOGARAM1, C4BPB, PTPRC, CTCFL, MPV17L, SLC24A2, ESCO1, NRDE2, C10orf53, CCDC169, TIGD1, NDUFB9P1, SLC1A6, PRDM14, INTU, POU5F2, ZNF660, CIAO2AP1, RGSL1, FBXL20, CCL16, KCTD18,
ZNF670-ZNF695, ARIH1, TMEM236, CD6, MBD5, ZNF606, RP11-467I20.4, RORC, APOL4, ZNF708, KCNV1, ADGB, HMGB1P23, ACSM2A, TEX9, ODF2L, RP11-226E21.4, MYORG, TOR1AIP2, ZNF808, ZNF791, ZNF814, PDE12, LHFPL5, AP3B2,
GOLGA2P5, SRD5A1, ZNF766, CTD-2311M21.2, PIAS2, RPS4XP5, MS4A6A, HTRA4, NXNL2, RP11-98J23.1, FBXL4, KANSL1L, IQCF3, ITPRID1, SCAI, ERVFRD-1, GAN, ZNF225, RP11-384L8.2, LPAL2, RP11-484L7.2, PTEN, ZNF385C, RP11-386I23.1, ANKUB1,
ZNF493, PHF3, SLC25A39P1, SUCLG2P4, KCNE1, SEC14L5, PLEKHA3, NPAP1, OFD1P17, ZNF549, MEGF11, DNAI4, SPATA6L, HIPK3, USP8, RP11-1023L17.2, ZNF529, AC011242.5, ZNF431, ICA1L, SENP5, CCDC171, AC093642.5, SHPRH, ZNF555,
AKR1B15, TTC34, VNN3P, ZNF490, RP11-1023L17.1, SBF2, MPPED2, TRAF3IP3, ZNF382, BRWD1, ZFP14, GDAP2, FAM227B, SPATA17, TRPS1, HTN1, FAM186A, FAM227A, DNAH7, HAPSTR1, RP11-320P11.1, PGBD2, ATL3, COX5BP3, B3GAT1,
TMPRSS4, ZNF652, ATM, TBL1XR1, ZNF347, HMGN1P12, INMT, ZNF442, H2BC15, ITK, YBX1P7, ZNF252P, ZNF638, ZNF124, DENND2C, INTS6, ZNF121, MDM4, NRSN1, MAGI2, DIP2C-AS1, TCEANC, TRPM7, CSMD3, CSPG4P12,
RB1CC1, ZNF570, ANXA13, AC084290.2, ACSM3, PROM1, EML6, ECT2L, KTN1, LILRB4, ELOA3P, RP11-974F13.5, TECRL, PDE6A, RP5-1063M23.3, RP11-452D2.2, ACAP2, PURA, PTPN4, SYCP1, RP11-453N18.1, ANGEL2, GUSBP2, AC000367.1, ABRAXAS1,
MCCD1, RP11-475E11.2, GCSAML, PIK3C2G, GALR1, NCMAP, NOTCH2NLA, SNX13, UBE2Q2P2, ZNF284, TMEM67, ACSBG1, ZNF19, TEX35, CTD-2179L22.1, RP11-1J11.1, DDR2, RBMS3, ZNF75A, ANKRD44, STK31, ZNF333, GOLGA2P11, ZBTB20, CATSPERB,
AC003989.4, DNAJC19P6, ONECUT3, SNRPCP19, ODAD1, ETFBKMT, PATJ, USH2A, CLEC4E, TPTE2P2, CPLANE1, MRPS21P7, PPEF2, DYNAP, ZBTB37, SCART1, ZNF780B, HYDIN, KIAA0825, OR11A1, ZNF280D, ZNF557, ZNF790, OTUD4P1, ABHD18

Transcription factor: ZNF568 (zinc finger protein 568)
